microRNA set: ceramide floppase activity (GO:0099038)
Species: Homo sapiens
Database: miEAA, GO Annotations indirect mature

microRNAs (27):
hsa-miR-1-3p hsa-miR-129-5p hsa-miR-186-5p hsa-miR-19b-3p hsa-miR-21-5p hsa-miR-218-1-3p hsa-miR-223-3p hsa-miR-320a-3p hsa-miR-320b hsa-miR-320c hsa-miR-320d hsa-miR-320e hsa-miR-34b-3p hsa-miR-4429 hsa-miR-451a hsa-miR-4644 hsa-miR-4722-5p hsa-miR-4768-3p hsa-miR-485-5p hsa-miR-491-3p hsa-miR-495-3p hsa-miR-508-5p hsa-miR-6089 hsa-miR-6721-5p hsa-miR-7112-5p
hsa-miR-873-5p hsa-miR-9-3p
